Organism: Mus musculus
Source: Alliance of Genome Resources curated wild-type expression
Aspect: anatomical structure

Genes expressed here (32):
- Ascl1 (achaete-scute family bHLH transcription factor 1): (TS27, RNA in situ) PMID:14578122
- Vmn2r89 (vomeronasal 2, receptor 89): (TS28, RNA in situ) PMID:19519663
- Neurog1 (neurogenin 1): (TS27, RNA in situ) PMID:14578122
- Fpr-rs3 (formyl peptide receptor, related sequence 3): (TS28, knock-in reporter) PMID:36383665
- Tubb3 (tubulin, beta 3 class III): (TS22, immunohistochemistry) PMID:41630050
- Gnao1 (guanine nucleotide binding protein, alpha O): (TS28, RNA in situ) PMID:19519663
- Kirrel3 (kirre like nephrin family adhesion molecule 3): (TS28, RNA in situ) PMID:19519663
- Dmrta2 (doublesex and mab-3 related transcription factor like family A2): (TS22, immunohistochemistry) PMID:41630050
- Ncam1 (neural cell adhesion molecule 1): (TS27, RNA in situ) PMID:14578122
- Vmn1r42 (vomeronasal 1 receptor 42): (TS28, RNA in situ) PMID:19519663
- Stmn1 (stathmin 1): (TS28, immunohistochemistry) PMID:11226711; (TS24, immunohistochemistry) PMID:11226711; 2 more
- Gjb5 (gap junction protein, beta 5): (TS28, knock-in reporter) PMID:17961533
- Gnai2 (G protein subunit alpha i2): (TS28, RNA in situ) PMID:19519663
- Slc24a3 (solute carrier family 24 (sodium/potassium/calcium exchanger), member 3): (TS26, RNA in situ) PMID:17311327; (TS28, RNA in situ) PMID:17311327
- Rara (retinoic acid receptor, alpha): (TS28, RNA in situ) PMID:19519663
- Slc24a1 (solute carrier family 24 (sodium/potassium/calcium exchanger), member 1): (TS26, RNA in situ) PMID:17311327; (TS28, RNA in situ) PMID:17311327
- Tgfb2 (transforming growth factor, beta 2): (TS21, RNA in situ) PMID:1723948
- Atf5 (activating transcription factor 5): (TS24, RNA in situ) PMID:12213205; (TS22, RNA in situ) PMID:12213205; 2 more
- Slc8a3 (solute carrier family 8 (sodium/calcium exchanger), member 3): (TS28, immunohistochemistry) PMID:17311327; (TS26, RNA in situ) PMID:17311327; 1 more
- Helt (helt bHLH transcription factor): (TS21, RNA in situ) PMID:15071116
- Kirrel2 (kirre like nephrin family adhesion molecule 2): (TS28, RNA in situ) PMID:19519663
- Stmn2 (stathmin-like 2): (TS25, immunohistochemistry) PMID:11226711; (TS28, immunohistochemistry) PMID:11226711; 1 more
- Nhlh1 (nescient helix loop helix 1): (TS23, RNA in situ) PMID:14578122; (TS27, RNA in situ) PMID:14578122
- Gjb4 (gap junction protein, beta 4): (TS28, knock-in reporter) PMID:17728008
- Plxna1 (plexin A1): (TS24, RNA in situ) PMID:11241833; (TS27, RNA in situ) PMID:11241833
- Slc8a1 (solute carrier family 8 (sodium/calcium exchanger), member 1): (TS26, RNA in situ) PMID:17311327; (TS28, immunohistochemistry) PMID:17311327; 1 more
- Dmrt3 (doublesex and mab-3 related transcription factor 3): (TS28, RNA in situ) PMID:41630050
- Plxna3 (plexin A3): (TS27, RNA in situ) PMID:11241833
- Slc8a2 (solute carrier family 8 (sodium/calcium exchanger), member 2): (TS26, RNA in situ) PMID:17311327; (TS28, RNA in situ) PMID:17311327; 1 more
- Omp (olfactory marker protein): (TS22, immunohistochemistry) PMID:41630050
- Nhlh2 (nescient helix loop helix 2): (TS23, RNA in situ) PMID:14578122
- Slc24a2 (solute carrier family 24 (sodium/potassium/calcium exchanger), member 2): (TS28, RNA in situ) PMID:17311327; (TS26, RNA in situ) PMID:17311327

Structure: vomeronasal organ sensory epithelium
Identifier: EMAPA:36662
Parent terms: is a vomeronasal organ epithelium
